Organism: Arabidopsis thaliana
Source: Gene Ontology annotations
Aspect: molecular function
Evidence codes: IBA biological aspect of ancestor; IDA direct assay; IEA electronic annotation; IMP mutant phenotype

Genes annotated directly (6):
- SDN1 (small RNA degrading nuclease 1): enables, IDA PMID:18787168
- RRP41L (3'-5'-exoribonuclease family protein): enables, IMP PMID:23132787
- CAF1a (Polynucleotidyl transferase, ribonuclease H-like superfamily protein): enables, IDA PMID:19065152; IEA
- ARP (apurinic endonuclease-redox protein): enables, IDA PMID:27836324
- WRNEXO: enables, IDA PMID:12937173; IDA PMID:16396834; IEA
- CAF1b (Polynucleotidyl transferase, ribonuclease H-like superfamily protein): enables, IDA PMID:19065152; IEA

Genes annotated directly: enables, IEA (27):
- AT1G15920 (Polynucleotidyl transferase, ribonuclease H-like superfamily protein)
- AT1G54440 (Polynucleotidyl transferase, ribonuclease H fold protein with HRDC domain-containing protein)
- AT1G56310 (Polynucleotidyl transferase, ribonuclease H-like superfamily protein)
- AT1G80780 (Polynucleotidyl transferase, ribonuclease H-like superfamily protein)
- AT2G25910
- AT2G32070 (Polynucleotidyl transferase, ribonuclease H-like superfamily protein)
- AT2G32415 (Polynucleotidyl transferase, ribonuclease H fold protein with HRDC domain-containing protein)
- AT2G36110 (Polynucleotidyl transferase, ribonuclease H-like superfamily protein)
- AT2G48100
- AT3G11770 (Polynucleotidyl transferase, ribonuclease H-like superfamily protein)
- AT3G12410 (Polynucleotidyl transferase, ribonuclease H-like superfamily protein)
- AT3G12420 (Polynucleotidyl transferase, ribonuclease H-like superfamily protein)
- AT3G12430 (Polynucleotidyl transferase, ribonuclease H-like superfamily protein)
- AT3G12440 (Polynucleotidyl transferase, ribonuclease H-like superfamily protein)
- AT3G12460 (Polynucleotidyl transferase, ribonuclease H-like superfamily protein)
- AT3G12470 (Polynucleotidyl transferase, ribonuclease H-like superfamily protein)
- AT3G15080 (Polynucleotidyl transferase, ribonuclease H-like superfamily protein)
- AT3G27970
- AT3G62320 (Polynucleotidyl transferase, ribonuclease H-like superfamily protein)
- AT4G13885 (Polynucleotidyl transferase, ribonuclease H-like superfamily protein)
- AT5G10960 (Polynucleotidyl transferase, ribonuclease H-like superfamily protein)
- AT5G24340
- AT5G35910 (Polynucleotidyl transferase, ribonuclease H fold protein with HRDC domain-containing protein)
- AT5G40310
- DPD1 (Polynucleotidyl transferase, ribonuclease H-like superfamily protein)
- POLGAMMA1 (polymerase gamma 1)
- POLGAMMA2 (polymerase gamma 2)

Genes annotated directly: enables, IBA (4):
- AT1G74390 (Polynucleotidyl transferase, ribonuclease H-like superfamily protein)
- AT4G39810 (Polynucleotidyl transferase, ribonuclease H-like superfamily protein)
- AT5G61390 (Polynucleotidyl transferase, ribonuclease H-like superfamily protein)
- AT5G07710 (Polynucleotidyl transferase, ribonuclease H-like superfamily protein)

Further genes annotated to more specific terms (35):
- TIL1 (DNA polymerase epsilon catalytic subunit)
- AT1G12244 (Polynucleotidyl transferase, ribonuclease H-like superfamily protein)
- AHG2 (Polynucleotidyl transferase, ribonuclease H-like superfamily protein)
- AT1G73875 (DNAse I-like superfamily protein)
- AT1G06450 (Polynucleotidyl transferase, ribonuclease H-like superfamily protein)
- AT2G26970 (Polynucleotidyl transferase, ribonuclease H-like superfamily protein)
- AT1G61470 (Polynucleotidyl transferase, ribonuclease H-like superfamily protein)
- AT3G44240 (Polynucleotidyl transferase, ribonuclease H-like superfamily protein)
- AT3G15140 (Polynucleotidyl transferase, ribonuclease H-like superfamily protein)
- AT3G48425 (DNAse I-like superfamily protein)
- TIL2 (DNA polymerase epsilon catalytic subunit)
- AT3G18500 (DNAse I-like superfamily protein)
- MRE11 (DNA repair and meiosis protein (Mre11))
- AT5G63960 (DNA polymerase delta subunit 1)
- AT3G25430 (Polynucleotidyl transferase, ribonuclease H-like superfamily protein)
- AT1G27890 (Polynucleotidyl transferase, ribonuclease H-like superfamily protein)
- RIF10 (polyribonucleotide nucleotidyltransferase)
- AT1G31500 (DNAse I-like superfamily protein)
- AT1G77680 (Ribonuclease II/R family protein)
- AT5G48350 (Polynucleotidyl transferase, ribonuclease H-like superfamily protein)
- AT4G30900 (DNAse I-like superfamily protein)
- AT5G14580 (polyribonucleotide nucleotidyltransferase)
- AT5G11350 (DNAse I-like superfamily protein)
- AT4G36050
- EMB2763 (ribonuclease II family protein)
- EMB2730 (Ribonuclease II/R family protein)
- AT5G06450 (Polynucleotidyl transferase, ribonuclease H-like superfamily protein)
- AT3G58560 (DNAse I-like superfamily protein)
- AT5G51170 (U6 snRNA phosphodiesterase-like protein)
- AT3G58580 (DNAse I-like superfamily protein)
- AT1G27820 (Polynucleotidyl transferase, ribonuclease H-like superfamily protein)
- AT3G52390 (TatD related DNase)
- CER7 (3'-5'-exoribonuclease family protein)
- AT4G17620 (glycine-rich protein)
- RRP45a (ribonuclease PH45A)

GO term: 3'-5' exonuclease activity
Catalysis of the hydrolysis of ester linkages within nucleic acids by removing nucleotide residues from the 3' end.
Identifier: GO:0008408
Synonyms: 3'-5'-exonuclease activity
Parent terms: is a exonuclease activity
Child terms with annotated genes: 3'-5'-RNA exonuclease activity (48); 3'-5'-DNA exonuclease activity (23)
